# HES6 human tf ARCHS4 coexpression

Organism: Homo sapiens
Source: Enrichr library ARCHS4 TFs Coexp
Set type: genes whose expression correlates most with the named gene across public RNA-seq samples
Resource: http://amp.pharm.mssm.edu/archs4

Genes (299):
ABT1, AC004383.3, AC004938.5, AC005281.1, AC007365.4, AC009060.1, AC009237.8, AC010150.1, AC013429.4, AC013470.8, AC015977.5, AC018892.9, AC019181.3, AC069154.4, AC073415.2, AC093698.1, AC105052.1, AC108039.3, AC111155.1, ACTG1, ACTR3C, ACTR6, ADAMTS7, AGMAT, AL356289.1,
ANKDD1A, ANKRD11, ANKS6, APLN, ARHGEF7, ARK2C, ARMH3, ATG10, ATP1B3, ATP5F1AP2, ATP5PDP2, B4GALT7, BCL7A, BCRP3, BTBD17, BTF3P13, C1orf53, C6orf47, C8orf48, C8orf58, C8orf89, CACNA1H, CADPS, CAPN10, CCDC157,
CCDC177, CD81, CD99L2, CDKN1C, CHD7, CHRNA3, CHRNB4, CLHC1, CNN2P1, CORO2B, CSNK2B, CTB-47B11.1, CTC-209L16.1, CTD-2218G20.1, CTD-2651B20.2, CTD-3066C23.1, CTD-3193K9.1, DAPL1, DISP3, DLG2, DMBT1L1, DMRTA1, DPH5, DPYSL4, DRC5,
DSCAML1, DUX4L37, DYNLT4, EEF1B2P6, EFS, EIF4EBP3, ELAVL3, F2R, FAM171A1, FAM221B, FARS2, FAXDC2, FBF1, FBRSL1, FEZF2, FHP1, FIMP1, FMC1-LUC7L2, FNDC11, GADD45A, GAPDHP66, GAS1, GGT6, GLT8D2, GPC2,
GPR107, GPR32, GRIN3A, HAPLN3, HES5, HLCS, HMGB1P35, HMGB3P24, HMGB3P6, HNRNPA1P40, HNRNPA1P53, HNRNPA3P8, HNRNPCP8, HNRNPUP1, HSD11B1L, HTR1E, HTR3B, HUNK, IFT27, INKA2, INPP5B, INSM1, INSM2, IQCC, ISLR2,
ITPKC, KCNJ4, KCNK15, KCTD15, KIAA1549, KIAA1755, KIF19, KLHDC8B, LHX2, LHX5, LIMD1, LINC00933, LMO4, LYRM4, MAPK15, METTL2A, MID1, MIDN, MOB2, MORF4L1P5, MPDU1, MT1XP1, MYT1, NAA38, NABP2,
NANOS3, NBDY, NECTIN1, NEUROG1, NFATC4, NHLH1, NKX6-2, NOXO1, NPDC1, NR2E3, NRBF2P5, ONECUT2, OR9Q1, ORC2, PA2G4P3, PALM3, PCBP4, PCDHB6, PCDHGA6, PDCD6IPP2, PDRG1, PHF21B, PHLDB3, PIP4P1, PKN2,
PPDPF, PPP1R1A, PRDM8, PRKRIP1, PROX1, PSMD7, PTK6, PTMAP2, QSOX2, RANBP10, RASGEF1C, RDH5, RELA, REXO4, RGS16, RING1, RP1-161C16.1, RP1-228H13.1, RP11-1042B17.1, RP11-1046B16.1, RP11-195C7.2, RP11-254G11.1, RP11-255H23.2, RP11-255I10.1, RP11-275I14.2,
RP11-296O14.1, RP11-336N8.3, RP11-339B9.1, RP11-3K24.2, RP11-3L10.3, RP11-416L21.1, RP11-447H19.4, RP11-467H10.1, RP11-473O4.1, RP11-489M13.1, RP11-494M8.1, RP11-53I6.1, RP11-542C16.2, RP11-54D18.4, RP11-568J23.1, RP11-577H5.1, RP11-57C19.6, RP11-63P12.2, RP11-6C10.1, RP11-94D20.1, RP11-95P9.1, RP11-972K6.1, RP3-399J4.2, RP3-507I15.1, RP4-535B20.2,
RPF2P1, RPL12P17, RPL12P41, RPL13A, RPL18AP8, RPL19P11, RPL21P10, RPL23AP21, RPL23AP6, RPL23AP71, RPL31P56, RPL32P9, RPL36AP6, RPL36P18, RPL37P25, RPL38P3, RPL3P4, RPL6P30, RPL7AP15, RPL7AP30, RPL7AP38, RPS15AP11, RPS15AP18, RPS20P2, RPS23P9,
RPS4XP20, RPSAP5, RPSAP63, RRN3P3, SAP30, SDR39U1, SEC14L4, SETP14, SIX5, SLC2A4RG, SLFN12L, SMARCB1, SMC5, SMIM30, SORCS2, SPDYE7P, SPRY1, SSTR2, SSTR3, ST13P3, SURF6, TBC1D25, TECTA, THRB, TIMM8BP2,
TMEM120B, TNIP2, TNRC18P3, TRIM44, TRMT112P6, TTF1, TUSC2, UBE4B, VSIG1, YAE1, YDJC, ZC3H13, ZC3H8, ZKSCAN5, ZMYND19, ZNF219, ZNF354A, ZNF48, ZNF526, ZNF672, ZNF684, ZNF827, ZNF90P3, ZNHIT1
